Organism: Homo sapiens
Source: Gene Ontology annotations
Aspect: biological process
Evidence codes: IMP mutant phenotype

Genes annotated directly (1):
- MESP1 (mesoderm posterior bHLH transcription factor 1): involved in, IMP PMID:18297060

Further genes annotated to more specific terms (4):
TBX3, SHOX2, ISL1, TBX18

GO term: sinoatrial node cell differentiation
The process in which a relatively unspecialized cell acquires specialized features of a sinoatrial (SA) node cell. SA node cells are pacemaker cells that are found in the sinoatrial node.
Identifier: GO:0060921
Synonyms: SA node cell differentiation; SAN cell differentiation
Parent terms: is a cardiac pacemaker cell differentiation; part of sinoatrial node development
Child terms with annotated genes: sinoatrial node cell fate commitment (1); sinoatrial node cell development (4)
